Max (Max protein)
Mus musculus, TFLink, small-scale evidence

Targets (8):
- Cebpd (CCAAT/enhancer binding protein delta): chromatin immunoprecipitation assay, inferred by curator [GTRD, TRRUST]; PMID 20426839, 29087512, 27924024
- Bax (BCL2-associated X protein): chromatin immunoprecipitation assay, inferred by curator [GTRD, TRRUST]; PMID 11103792, 29087512, 27924024
- Cad (carbamoyl-phosphate synthetase 2, aspartate transcarbamylase, and dihydroorotase): chromatin immunoprecipitation assay, inferred by curator [GTRD, TRRUST]; PMID 9111322, 29087512, 27924024
- Trp53 (transformation related protein 53): chromatin immunoprecipitation assay, inferred by curator [GTRD, TRRUST]; PMID 10348347, 8494784, 29087512, 27924024
- Odc1 (ornithine decarboxylase, structural 1): chromatin immunoprecipitation assay, inferred by curator [GTRD, TRRUST]; PMID 7478599, 29087512, 27924024
- Atxn3 (ataxin 3): chromatin immunoprecipitation assay, inferred by curator [GTRD, TRRUST]; PMID 15233999, 29087512, 27924024
- Ccnb1 (cyclin B1): chromatin immunoprecipitation assay, inferred by curator [GTRD, TRRUST]; PMID 29087512, 8808703, 27924024
- Dffb (DNA fragmentation factor, beta subunit): chromatin immunoprecipitation assay, inferred by curator [GTRD, TRRUST]; PMID 9111322, 29087512, 27924024
